Compound: SIMVASTATIN
Species: Homo sapiens
Database: DGIdb

Targets (49):
- ABCA1 (ATP binding cassette subfamily A member 1): PharmGKB
- ABCB1 (ATP binding cassette subfamily B member 1): NCI
- ABCC2 (ATP binding cassette subfamily C member 2): PharmGKB
- ABCG8 (ATP binding cassette subfamily G member 8): PharmGKB
- APOA5 (apolipoprotein A5): PharmGKB
- AR (androgen receptor): DTC
- BDNF (brain derived neurotrophic factor): NCI
- CACNA1S (calcium voltage-gated channel subunit alpha1 S): PharmGKB
- CCR2 (C-C motif chemokine receptor 2): NCI
- CEL (carboxyl ester lipase): NCI
- CLMN (calmin): PharmGKB
- CYBA (cytochrome b-245 alpha chain): PharmGKB
- CYP1A2 (cytochrome P450 family 1 subfamily A member 2): DTC
- CYP2C19 (cytochrome P450 family 2 subfamily C member 19): DTC
- CYP2C8 (cytochrome P450 family 2 subfamily C member 8): PharmGKB
- CYP2C9 (cytochrome P450 family 2 subfamily C member 9): DTC
- CYP2D6 (cytochrome P450 family 2 subfamily D member 6 (gene/pseudogene)): DTC
- CYP3A4 (cytochrome P450 family 3 subfamily A member 4): DTC, NCI
- CYP3A5 (cytochrome P450 family 3 subfamily A member 5): NCI
- F3 (coagulation factor III, tissue factor): PharmGKB
- HLA-DRB1 (major histocompatibility complex, class II, DR beta 1): PharmGKB
- HLA-G (major histocompatibility complex, class I, G): PharmGKB
- HMGCR (3-hydroxy-3-methylglutaryl-CoA reductase): inhibitor; ChEMBL, DTC, GuideToPharmacology, PharmGKB, TEND, TTD, TdgClinicalTrial
- ICMT (isoprenylcysteine carboxyl methyltransferase): DTC
- IDH1 (isocitrate dehydrogenase (NADP(+)) 1): DTC
- IL17A (interleukin 17A): NCI
- KRAS (KRas proto-oncogene, GTPase): inhibitor; MyCancerGenomeClinicalTrial
- LEPR (leptin receptor): PharmGKB
- LIF (LIF interleukin 6 family cytokine): NCI
- LIPC (lipase C, hepatic type): PharmGKB
- MMP2 (matrix metallopeptidase 2): NCI
- NFE2L2 (NFE2 like bZIP transcription factor 2): NCI
- NR1I2 (nuclear receptor subfamily 1 group I member 2): PharmGKB
- NR2E3 (nuclear receptor subfamily 2 group E member 3): DTC
- PIK3CG (phosphatidylinositol-4,5-bisphosphate 3-kinase catalytic subunit gamma): NCI
- PLK1 (polo like kinase 1): DTC
- PLTP (phospholipid transfer protein): NCI
- PON1 (paraoxonase 1): PharmGKB
- PRDM16 (PR/SET domain 16): PharmGKB
- RHOA (ras homolog family member A): PharmGKB
- RYR1 (ryanodine receptor 1): PharmGKB
- SCAP (SREBF chaperone): PharmGKB
- SLCO2B1 (solute carrier organic anion transporter family member 2B1): PharmGKB
- TARDBP (TAR DNA binding protein): DTC
- THBD (thrombomodulin): NCI
- THBS1 (thrombospondin 1): NCI
- TPM3 (tropomyosin 3): NCI
- UGT1A9 (UDP glucuronosyltransferase family 1 member A9): PharmGKB
- ZNF542P (zinc finger protein 542, pseudogene): PharmGKB
